# PMC6592166-thnov09p4141s5.xlsx-Top100 UP-COL1A1

Organism: Homo sapiens
Source: Enrichr library Rummagene signatures
Set type: gene sets mined from supplementary tables of open-access papers
Resource: https://rummagene.com/

Labelled up (99):
- AEBP1 (AE binding protein 1)
- AGRN (agrin)
- AMN (amnion associated transmembrane protein)
- ANKRD24 (ankyrin repeat domain 24)
- ARAP1 (ArfGAP with RhoGAP domain, ankyrin repeat and PH domain 1)
- ARHGDIA (Rho GDP dissociation inhibitor alpha)
- ARHGEF1 (Rho guanine nucleotide exchange factor 1)
- ASCC2 (activating signal cointegrator 1 complex subunit 2)
- ASGR1 (asialoglycoprotein receptor 1)
- ATF5 (activating transcription factor 5)
- ATP6V0E2 (ATPase H+ transporting V0 subunit e2)
- ATXN2L (ataxin 2 like)
- BCAM (basal cell adhesion molecule (Lutheran blood group))
- BGN (biglycan)
- BRD4 (bromodomain containing 4)
- CAMSAP3 (calmodulin regulated spectrin associated protein family member 3)
- CEBPB (CCAAT enhancer binding protein beta)
- CEP68 (centrosomal protein 68)
- CHCHD10 (coiled-coil-helix-coiled-coil-helix domain containing 10)
- CHKA (choline kinase alpha)
- CHPF (chondroitin polymerizing factor)
- CIC (capicua transcriptional repressor)
- CKB (creatine kinase B)
- CLDN15 (claudin 15)
- CNOT3 (CCR4-NOT transcription complex subunit 3)
- COL1A2 (collagen type I alpha 2 chain)
- COL27A1 (collagen type XXVII alpha 1 chain)
- COL3A1 (collagen type III alpha 1 chain)
- COL5A1 (collagen type V alpha 1 chain)
- COL6A1 (collagen type VI alpha 1 chain)
- COL6A2 (collagen type VI alpha 2 chain)
- CSNK1D (casein kinase 1 delta)
- CTC1 (CST telomere replication complex component 1)
- DACT3 (dishevelled binding antagonist of beta catenin 3)
- DLGAP4 (DLG associated protein 4)
- DPP9 (dipeptidyl peptidase 9)
- EBNA1BP2 (EBNA1 binding protein 2)
- ELN (elastin)
- EMILIN1 (elastin microfibril interfacer 1)
- EPN1 (epsin 1)
- ERF (ETS2 repressor factor)
- GDI1 (GDP dissociation inhibitor 1)
- GET4 (guided entry of tail-anchored proteins factor 4)
- GPC1 (glypican 1)
- HMG20B (high mobility group 20B)
- HNRNPUL1 (heterogeneous nuclear ribonucleoprotein U like 1)
- HSPB1 (heat shock protein family B (small) member 1)
- HTATSF1 (HIV-1 Tat specific factor 1)
- IGFBP4 (insulin like growth factor binding protein 4)
- JUND (JunD proto-oncogene, AP-1 transcription factor subunit)
- LAMTOR4 (late endosomal/lysosomal adaptor, MAPK and MTOR activator 4)
- LTBP3 (latent transforming growth factor beta binding protein 3)
- LTBP4 (latent transforming growth factor beta binding protein 4)
- LY6E (lymphocyte antigen 6 family member E)
- MARCKSL1 (MARCKS like 1)
- MDK (midkine)
- MIDN (midnolin)
- MLXIPL (MLX interacting protein like)
- MUC3A (mucin 3A, cell surface associated)
- MUC3B (mucin 3B, cell surface associated)
- MYADM (myeloid associated differentiation marker)
- MYO15B (myosin XVB)
- NCOR2 (nuclear receptor corepressor 2)
- NFE2L1 (NFE2 like bZIP transcription factor 1)
- NFIC (nuclear factor I C)
- NHERF2 (NHERF family PDZ scaffold protein 2)
- NIBAN2 (niban apoptosis regulator 2)
- NPW (neuropeptide W)
- NR4A1 (nuclear receptor subfamily 4 group A member 1)
- OAF (out at first homolog)
- PNPLA2 (patatin like domain 2, triacylglycerol lipase)
- PNPLA3 (patatin like domain 3, 1-acylglycerol-3-phosphate O-acyltransferase)
- PRDX5 (peroxiredoxin 5)
- PTMS (parathymosin)
- RAB11B (RAB11B, member RAS oncogene family)
- RBPMS (RNA binding protein, mRNA processing factor)
- REEP6 (receptor accessory protein 6)
- RPLP2 (ribosomal protein lateral stalk subunit P2)
- SART1 (spliceosome associated factor 1, recruiter of U4/U6.U5 tri-snRNP)
- SCAF1 (SR-related CTD associated factor 1)
- SCRIB (scribble planar cell polarity protein)
- SDF4 (stromal cell derived factor 4)
- SEPTIN9 (septin 9)
- SH3BGRL3 (SH3 domain binding glutamate rich protein like 3)
- SLC12A9 (solute carrier family 12 member 9)
- SLC17A9 (solute carrier family 17 member 9)
- SLC38A10 (solute carrier family 38 member 10)
- SNRNP70 (small nuclear ribonucleoprotein U1 subunit 70)
- SOD3 (superoxide dismutase 3)
- SORBS3 (sorbin and SH3 domain containing 3)
- SPON2 (spondin 2)
- SRCIN1 (SRC kinase signaling inhibitor 1)
- TESC (tescalcin)
- TNPO2 (transportin 2)
- TNRC18 (trinucleotide repeat containing 18)
- TSPYL2 (TSPY like 2)
- VWA1 (von Willebrand factor A domain containing 1)
- ZFP36 (ZFP36 zinc finger CCCH-type)
- ZNF512B (zinc finger protein 512B)

Study: PMC6592166
